Relations of Homo sapiens FGF14 in curated interaction databases, through Pathway Commons

FGF14 interacts with ACACA (IntAct/BioGRID) [PMID 32296183]; AKAP11 (BioGRID) [PMID 33961781]; ANKRD28 (BioGRID) [PMID 33961781]; ANKRD44 (BioGRID) [PMID 33961781]; APP (IntAct) [PMID 32814053]; BCL2L2 (IntAct) [PMID 32296183]; BCL2L2-PABPN1 (IntAct) [PMID 32296183]; CTNNB1 (IntAct) [PMID 32814053]; CYTH1 (IntAct) [PMID 32814053]; DCAF5 (BioGRID) [PMID 33961781]; DDX20 (BioGRID) [PMID 33961781]; EHHADH (IntAct/BioGRID) [PMID 32296183]; EIF2B2 (BioGRID) [PMID 33961781]; EIF2B3 (BioGRID) [PMID 33961781]; EIF2B4 (BioGRID) [PMID 33961781]; EIF2B5 (BioGRID) [PMID 33961781]; FBXO34 (IntAct/BioGRID) [PMID 32296183]; FKBP8 (IntAct/BioGRID) [PMID 32296183]; FUNDC2 (IntAct/BioGRID) [PMID 32296183]; GEMIN2 (BioGRID) [PMID 33961781]; GEMIN4 (BioGRID) [PMID 33961781]; GEMIN5 (BioGRID) [PMID 33961781]; GEMIN6 (BioGRID) [PMID 33961781]; GEMIN8 (BioGRID) [PMID 33961781]; H3C1 (IntAct) [PMID 25416956].
FGF14 interacts with H3C10 (IntAct) [PMID 25416956]; H3C11 (IntAct) [PMID 25416956]; H3C12 (IntAct) [PMID 25416956]; H3C2 (IntAct) [PMID 25416956]; H3C3 (IntAct) [PMID 25416956]; H3C4 (IntAct) [PMID 25416956]; H3C6 (IntAct) [PMID 25416956]; H3C7 (IntAct) [PMID 25416956]; H3C8 (IntAct) [PMID 25416956]; H4C7 (IntAct/BioGRID) [PMID 32296183]; HOXD12 (IntAct/BioGRID) [PMID 32296183]; KIAA0232 (BioGRID) [PMID 33961781]; MAN1B1 (BioGRID) [PMID 33961781]; MAOB (IntAct/BioGRID) [PMID 32296183]; MAPK8IP2 (BioGRID) [PMID 33961781]; MAPK8IP3 (BioGRID) [PMID 33961781]; PLEKHG4 (BioGRID) [PMID 33961781]; PPP1R15B (BioGRID) [PMID 33961781]; PPP6R1 (BioGRID) [PMID 33961781]; PRKACB (BioGRID) [PMID 33961781]; RTP5 (IntAct/BioGRID) [PMID 32296183]; SCN5A (BioGRID) [PMID 33961781]; SCN8A (IntAct/BioGRID) [PMID 22364545, 25659151, 29359916]; SMC1A (IntAct/BioGRID) [PMID 32296183]; SYT16 (IntAct/BioGRID) [PMID 32296183].
FGF14 interacts with TRIM37 (BioGRID) [PMID 33961781]; TTPA (IntAct/BioGRID) [PMID 32296183]; TUBA8 (BioGRID) [PMID 32296183]; USP34 (BioGRID) [PMID 33961781]; VPS13A (BioGRID) [PMID 33961781]; VPS13C (BioGRID) [PMID 33961781]; ZSWIM8 (BioGRID) [PMID 33961781].